Organism: Mus musculus
Source: Enrichr library ENCODE TF ChIP-seq 2015
Set type: target genes near binding peaks of a transcription factor in ChIP experiments
Resource: http://genome.ucsc.edu/ENCODE/downloads.html

Genes (1222):
Cox14 Aif1l Gm17769 Garin2 Gm16863 Rapgef2 Agpat5 Gm1968 Zfp367 Usf1 Tspyl4 Sf3a3 Arx Akap13 Prickle1 Myo10 Stard13 Akap9 Frmpd1 Rmp24 Txn1 Klf10 Runx1 Gm973 Gm14137
Piezo1 Baalc Plcb4 Slf2 Hes1 Hivep2 Bin3 Brat1 Naca Acat1 Pgam2 Arhgap12 Drc10 Inha Amdhd1 Ndrg1 Trim54 Ddit4 Sparc Pdlim7 Pvalb Arsa Dclre1c Zfp457 Uap1l1
Itga7 Antxr2 Arhgap18 Atp5mc2 Zfat Phldb2 Zbtb18 Clip3 Flnc Tbl1xr1 2310011J03Rik Cwc25 Armcx1 Gata3 Phf21a Klhl8 Chrng Dusp3 A930001C03Rik Art1 Nat10 Angpt1 Trpm4 Pim3 Slc48a1
Cryba4 Cavin4 Polr1has Dnm3os Tmem40 Exosc9 Yrdc Sema4d Mc4r Scn4a Bmpr1a Smim11 DUSP13 Repin1 Ado Serpinf1 Osbpl5 Sack1h Agl Kcnk13 Amacr Atp9b Ctxn3 Ptov1 Dhrs7
Adam8 Pcx Slc23a4 Gm6644 Gnai1 Nron Pou2af3 Gadd45b 4930429F11Rik Rundc3a Rnf121 Vasn Dhrs3 Fn3k Smdt1 Glt8d2 Bach1 Scrib Dcph1 Rfc4 Tnfrsf11b Ap3m2 Galntl5 Xirp1 Arrdc1
Bex1 Ascl5 Pxn Ccdc38 Wasf2 1700013G24Rik Maged1 Wnt7b Tbx19 Zmym2 Klhl41 Ube2g2 Cd80 Fth1 4933425B07Rik Gm13032 E230016K23Rik Ndufs2 Sap30 Lsp1 Six1 Id1 Rsf1 Gm5122 Tmem129
Mfsd2a G3bp1 Gm5547 Actc1dt Kif16b Mafa Arsj Fam13c Adgrg1 Snx25 Gm6994 Lrrfip1 S100a4 Tubb3 Aldoa 4930455H04Rik Lrrc30 1700030O20Rik Itgb6 Gata3os Atf4 Tpcn1 Mlycd Asxl2 Kctd6
Mir190a Trib1 Hrct1 Snrpd3 Myadm Ankrd23 Nme1 Cert1 4921504E06Rik Plin4 Mief2 Orai1 Thbs1 Miga2 Purb Rbpj Map4 Mir1945 2210409D07Rik AI597479 Art5 Krtap4-25 Abca14 Il21r Smim22
Cox6a2 Vim Rnf187 St6galnac4 1110002L01Rik Dnm2 Mir491 Zfp474 Gspt1 Iba57 Zfp810 Klhl21 Mindy1 Bmf 4930509E16Rik Hook2 Ptk2 Slc2a5 Srl Mef2c Epg5 Zcchc14 Ttc27 Gm4262 Pxk
Mir760 Gm6524 Gm10432 D930048N14Rik 1810019D21Rik Mir1968 Armcx6 Ms4a10 Ybx1 Ablim2 Aarsd1 St3gal1 Smim20 Padi2 Prkar1a Fasn Fbxo36 Adamts14 A930003A15Rik Eif4ebp1 Popdc2 Mir27a Mrpl13 Dusp6 Trp53cor1
Nrap Wnt10a Psmd3 Klhl31 H4c14 Rab44 Cpa1 Hspb1 Pja2 Mymx Klhl30 Pla2g15 2310039L15Rik Vps45 Pak1 Myc Nol3 C530044C16Rik Mir23a Slc2a6 Rps19bp1 Soat2 N4bp3 Musk F2r Rgs14
Gm10548 Stk11 Tanc1 Tor3a Kif26b Gcnt4 Itgb7 Tgif2 Pbxip1 Tpd52l1 Mir3092 Mir1a-2 Abcb8 Prkag3 Krtap1-5 Cntrob Atp6v1g1 Pop4 Ublcp1 Depp1 Mir148b 1700001K19Rik Mymk Ahdc1 Alkbh3os1
Fgfr3 Fmnl3 Scd4 Palld Neat1 A230028O05Rik Pgm2l1 Sgcb Slc44a4 Rhbdf1 Mtss2 Casz1 Anxa6 Mir671 Uso1 Snrpa Tle3 Gm13539 Krtap16-1 Ppp3ca Nol9 Casq2 Sh3bgr Pate1 Prss33
Fgf11 Azin1 Chd3 Neil1 6430706D22Rik Arhgap28 Nisch Plxna1 Mbd6 Sbk2 Cdrt4 Tgif1 Sertad4 Cradd Tulp4 Hes6 Mgll Ccar1 G0s2 Rhof Pcbp4 Rimbp3 Cdkl2 Mir1964 Ppfia4
Gm17455 Tuba1b Myog Tspan33 Mir3971 Gramd1b Clec2d Per1 Slc38a7 Ece2 Aig1 Tpm4 Tbc1d13 1700120C14Rik Ndc1 Fam53b Atp5me Tnfsf15 Cpq B230312C02Rik Ctbp1 Bin1 Mir135b H1f3 Tubd1
Ccn2 Caskin2 Samd8 Polk Zfp3 Has2 Lrpprc Myl9 Pdlim3 H13 Zfp809 Tnnc2 Niban2 A130010J15Rik Sucla2 Cand2 Ftl1 Urod Gm527 4933407G14Rik Pde6g Pinlyp Inppl1 Fcrlb Ankrd1
Pttg1ip Tle4 Mtmr6 Stac3 Pmepa1 Mir3107 Scaper Fpgs Gm15941 Stk25 Tbx15 Slc12a2 Sike1 Ssc5d Plekha7 Olfml2a Mettl22 4933431G14Rik Shisa2 Hspb2 Prkaa2 Col5a3 Fam53a Dpt Lmcd1
Soat1 Fblim1 F2 Bhlhe40 Tuba4a Mylpf Mir199a-2 Spink4 Rtn4 Exoc3l Tnc Mydgf Wwtr1 Stam2 8030423J24Rik Lox Vasp Ttyh2 Htra2 Mrpl34 Atf3 Ramp2 Pdlim2 Kctd11 Flrt2
Alad AW549877 Tmem109 Ppp1r18 Cfap97d2 Mrps31 Numbl Pygm Rps6kb1 2310043L19Rik Cdc34 C1galt1c1 Milr1 Coro6 Cacng1 Cdk20 Isg20 Gm20735 Padi3 Mpp4 Rnase4 Ube2d1 Kif1b Samd4 Mef2a
Tnk2os Adamtsl4 2310043O21Rik Usp49 9330159F19Rik E030011O05Rik Rnf13 Cobl Alcam Slc25a24 Mfsd11 Rragd Fem1b Pex13 Scamp2 Gpr132 Pdxk-ps Nr1d1 Gm15850 Ctf1 Gpx4 Elmo3 Fgl1 Prr29 Palm3
Dnajc7 Arhgap39 Nub1 Nwd1 2310020H05Rik Glrx Trpc2 Mrln Plekhb1 4933430H16Rik Marchf5 Cd7 Tspan14 Hspb3 A830052D11Rik Snx7 0610040F04Rik Dennd2b Dync1li1 Nes Got1 Gm10804 Dmp1 Prmt1 Lgals12
Des Csdc2 Obsl1 Aamdc Mir486 Smarcd3 Htr2b Asb5 BC024582 BC024978 Scx AU021063 C030007H22Rik Ppp1r14b Adarb1 Adrb2 Tmem191 Traf4 Gtf2ird1 Fxr1 Rnf185 Tnni1 Il1bos Actn3 Mir210
Hmga2-ps1 Aldh3b3 Tmem182 Bcar1 Tsen54 St3gal2 Polr1h Enah Rpp38 Gm19705 Prune1 AU022754 Ncam1 Abca8b Bloc1s1 Tpm2 Cog4 2310065F04Rik Cyb5b Ier3 Gm8883 Ifi202b Tmem123 Zfp282 1700108F19Rik
Ttll7 Usf3 Nab2 Zfp869 Slc37a2 Tcap ADSS 4930430F21Rik Calml4 Mir339 Tmem119 Npas4 Ttc9 Pigq Sms Ttn Man2a1 Chkb Synpo2l Rdh5 Mir5129 Myl1 Tmem185b 1700110C19Rik Rapsn
Aup1 Blnk Tnnc1 Ctif Lsm14a Krtap4-2 Zeb2 Nhlrc4 Fst Sh3bp5 Pmpca Lama2 Ephb2 Coro7 Wdr76 1500015L24Rik Ip6k3 Ppp1r9b Rnd3 Gjd4 Gucd1 Tedc2 Dnajb5 Ddit3 Dnajc1
Pycard Arid5a Tiam1 Dtna Alg3 Acta2 Or12j3 Spg21 Flot1 Fbxl22 Mcrs1 Adgre5 Mir3109 Abhd8 Itprip Agbl3 Dmac2l Pprc1 Sf3b3 Cpap Abracl Egln3 Lratd1 Sec14l2 Ramp1
Fech Angptl2 Synj2 Gm19619 5031425E22Rik Mtfr1l Tmtc4 Sorcs2 Polr3gl Mustn1 Lrrc17 Map2k3 Rhbdd1 Mir3087 Siglec15 Mir199a-1 Mir1a-1hg 4921525O09Rik H4c16 Rnu12 Ypel5 Mir1903 Mettl6 Cacnb1 Vegfa
Spg11 Rin1 Fam110a Arl6ip5 Gzf1 Spsb2 Cav3 Mtbp Homer1 Pdia5 Trerf1 8430423G03Rik Krt80 Cnn2 Ccdc162 Tmcc2 Palmd Syt12 Pacs2 Mir22hg Kmt2c Adamts6 Styxl2 Tac4 Taf6l
Mir191 Xrcc1 Gpx7 Kdm6b Filip1 Smg9 Serinc2 Angptl4 Zbtb12 Hmgn1 Dvl3 Fosl1 Cep72 Mir34a Abcb6 Tbl1x Ptgfrn Acsl4 Qrfp Ntn4 Ackr3 Ehbp1l1 Trappc1 Atcayos Srgap3
Snora2b Pgpep1l Abhd1 Uchl4 Mir1941 Gfra1 Macrod1 Jam2 BC090627 Altre Pla2r1 Tns2 Tlr6 Erbb3 Mir190b Trim72 Capn2 Meig1 Polr1b Josd2 Myom3 Egr1 Chid1 Klc1 Tfap4
Tacc3 Oxsm Cd44 Gpr146 Mybph Septin10 S100a10 Cfl1 Dap Lmod1 Wsb2 4632428C04Rik Rnf11 Pmp22 Ly6c1 Fdps Myof Tnnt2 E2f4 M6pr Gamt Rbbp5 Dmpk Slc2a4 Tmem9
Cltc Fut1 Padi4 Slc17a4 B230219D22Rik Bok Aknad1 Fdft1 Rfx7 Npepl1 Hjv Ky Gm8179 Rb1 Ryr3 Tbc1d10b Ubc Sync Fmod Txlnb Cthrc1 Mxd4 Dok7 8430429K09Rik Gm10510
Ndufaf3 Abcg2 Pdgfb Defb25 Gm5512 Dnal1 1810008I18Rik Fcgr4 4933405E24Rik Nexn Tubb6 Krtap1-4 Nmrk2 Lnpep Mamdc2 Cox8b Ogn Best3 Asb2 Cd82 Mrps16 Hspa4l Tas1r1 Osbpl3 Zpr1
Mir5123 Zhx2 Jup Nkain1 Pfn1 Arhgap24 Malat1 Fndc5 Kif21b Slc25a18 Phf12 Asb16 Cacna1s Sgcg Pkm Uqcc2 2610005L07Rik Mt1 1700067K01Rik Prl2a1 Krt8 Chrd Tnnt1 Sema6b Sspn
Mir5100 Vsir Srebf2 Btg2 Mir24-2 Pycr1 Lmod2 Abhd6 Carmn Tgfbrap1 Chrnb1 Dcdc2c Napb Sprr1a Gadd45g Cd47 Spaar Asic4 Pcyox1l Otoa Tspan32 Ifitm3 Mir425 Tmcc3 Wnt9a
Mir688 Mypn Cd109 Akt2 Farp1 Gm7538 Eaf1 Arhgef2 Evi2a E2f2 Sulf1 Irf2bp2 Tubb2b Snora17 Puf60 Smim5 Entr1 Mrgpre Sdc4 Cdt1 Acp4 Mss51 Ybx3 Trmt5 Rnu11
Mfng 1700012D01Rik Brd2 Mdm2 LOC106740 4932412D23Rik Fbxo17 Ddx56 Snai1 Klhl22 Rtel1 Eny2 Shisa4 Mus81 Map2k3os Cd63 Cast Celf1 Gm14092 Mir138-2 Eno3 Chrna1 Cd53 Zfp1 Egr2
Fgf21 Ube2f Adamtsl2 Ccdc9b Sec16b Snai2 Gm5105 Epcip Cd276 H1f0 Smyd1 Raf1 Mpg Mcm7 Disp2 Sowahc E2f3 Poldip3 Trappc3 8030423F21Rik Sox9 Cdh15 Xrcc5 Gm3336 Racgap1
Srsf2 Ccdc134 Zeb2os Lrrc8b Bcl7a Acsl1 Lmod3 Psmd4 Actr3 Pakap 5430437J10Rik Derl1 Apobec2 Ryr1 Men1 Slc31a2 Gm19303 Lpin1 Eml1 Apc Slc9a9 Atp2a1 Cryab Tppp3 Calcoco1
Myo1e H2-DMa Myoz2 Cmbl Preb Akr1b1 Esrp2 Galnt6 Rrp15 Rap2b Ctrb1 2900026A02Rik Mtmr12 Sec14l1 Slc29a1 Spire2 4930405A21Rik Bet1 Mir5134 Mrgprf Pde1c Tnnt3 Lsmem1 Nrp1 Iqcc
Ptgir AI467606 Cnnm4 Fundc2 Cep131 Lrtm2 Hmgn2 Nlrc3 Crybb1 Cdc42ep3 Inka2 Ankrd40 Lgals2 Nsg2 Igfn1 Spred2 Prdm5 Cirbp Ccn4 Map4k4 4930578M01Rik Btbd17 Pspn Snord83b Zfp513
Capn1 Gsdmd Gm2093 Trip12 Map3k7cl Myh3 Nupr1 Mfap1a Prmt6 Megf10 1700034E13Rik Yme1l1 Foxo3 Pcolce Pwwp3a BC029214 Flii Gpatch8 Lctl Gpr20 Gsk3a Fam111a Gm13031 Lrrc20 Mastl
Ston2 Kansl1l Mir1942 Pkhd1 Snhg7 Sars1 Rbm20 Slc35e4 1700081H04Rik Coq8b Mir206 Ccdc141 Rhod Kctd7 Serpina6 Rpl35 Klhl40 Pdlim4 Fam171a2 Actc1 Lman1l Nkiras2 Lsm4 Ngly1 Ankrd44
Zfp647 Mir22 Plxna2 L2hgdh Gm14635 Lama5 Klk11 Stxbp5 Crym Mettl21a 1700012I11Rik Gsn Kcnn4 Cyp11a1 Atp13a3 Prob1 Txnrd1 Mical1 Erln Zc2hc1c Mir133a-1 Cyp2d22 Rpp25 Vwa1 Ckm
Hrc Bvht Tmem120b Mir3089 Pus10 Lzts2 Mamstr Hk1os Mtss1 Lgals1 Psat1 Atg9b Calhm5 Crip2 Bid Gm10007 Hoxc9 Tagap1 Sqstm1 Hdac11 Jsrp1 Tpm3 Evi2b Lynx1 Mob3c
Pld1 Pla2g2e Glul Tead4 Abra Kat8 Plpp7 Crabp2 Eda2r Coxfa4 Cyb5r3 Ehmt2 Kmt2e Kifc5b Unc45b Nfyc Fbp2 P2rx5 Smim13 Mapre3 Chrnd Rmc1 A430090L17Rik Mir3074-2 Rtkn
4831440E17Rik Col1a2 Ercc1 Gcat Ang Prr5 Dclk1 Uba3 1700065J18Rik Lrig2 Lrba Trim55 Qpct Gapdh 1110065P20Rik Mir1b Rhoq Irf2bpl Ninj1 Gm1720 Hectd3 Gm4832 Bhlhe41 Klf5 Tob2
Mars1 Myom2 C130083M11Rik Zbtb8a Rhobtb1 Ech1 Rab5b Dennd6b Sp2 Slc38a6 Gm19510 Ttll11 Sema3d Nol4 Nr1h4 Cpeb3 2810433D01Rik Tnni2 Scn5a Arfgef1 Iqsec1 Mir3100 Trim16 Myl6b Snora34
Krtap9-21 Rmnd1 Sun1 Sema7a Pnmt Prss23 Tox2 Gatm Vma21 Rasa3 Acta1 Lurap1l Tjap1 Erlin2 4930447K03Rik Ap4m1 AI317395 Nudcd1 1700027J07Rik Slc12a8 Adss1

Gene set: TCF12 myocyte mm9
